Organism: Homo sapiens
Source: Enrichr library BioPlex 2017
Set type: proteins that physically interact with the named protein or belong to its complex
Resource: http://bioplex.hms.harvard.edu/

Genes (10):
CAMK1G, DCAF16, KLHL21, NAE1, PSG9, SCRIB, TRIM11, UBA3, USP7, WRAP73

Gene list: ZBTB44
